Organism: Homo sapiens
Source: DisGeNET, all sources
Class: Disease or Syndrome

Score below 0.1, mostly text-mined (7):
FLNB, TAC1, TACR1, TKTL1, USO1, NXF1, SEC14L2

Disease: Chronic postoperative pain
UMLS: C2074900
